Organism: Drosophila melanogaster
Source: Alliance of Genome Resources curated wild-type expression

Genes expressed here (41):
- Jupiter (jupiter): (adult stage, in situ reporter); (oogenesis, in situ reporter)
- Socs36E (Suppressor of cytokine signaling at 36E): (oogenesis, RNA in situ) PMID:15488148; (oogenesis stage S2, in situ reporter) PMID:23583584
- Lpin (Lipin): (oogenesis, immunohistochemistry) PMID:20977671
- upd1 (unpaired 1): (adult stage, in situ reporter) PMID:23733343; (oogenesis, in situ reporter) PMID:17332535; 6 more
- dally (division abnormally delayed): (adult stage, RNA in situ) PMID:23093424
- ct (cut): (oogenesis stage S8, immunohistochemistry) PMID:22280890; (oogenesis stage S9, immunohistochemistry) PMID:22331351; 2 more
- cas (castor): (adult stage, immunohistochemistry) PMID:23610413; (adult stage, immunohistochemistry) PMID:27821494; 4 more
- neur (neuralized): (oogenesis stage S13D, in situ reporter) PMID:12538526; (oogenesis stage S10, in situ reporter) PMID:12538526; 27 more
- Mettl3 (Methyltransferase like 3): (oogenesis, immunohistochemistry) PMID:21873203
- Vha68-1 (Vacuolar H[+] ATPase 68kD subunit 1): (adult stage, immunohistochemistry) PMID:27412523; (oogenesis, immunohistochemistry) PMID:27412523
- GMF (Glia maturation factor): (oogenesis, immunohistochemistry) PMID:25308079
- kay (kayak): (adult stage, RNA in situ) PMID:12701108; (oogenesis stage S13, RNA in situ) PMID:12701108
- Tlk (Tousled-like kinase): (oogenesis, immunohistochemistry) PMID:26510500; (adult stage, immunohistochemistry) PMID:26510500
- Cad88C (Cadherin 88C): (oogenesis stage S12, RNA in situ) PMID:18817893; (oogenesis stage S11, RNA in situ) PMID:18817893
- Fas2 (Fasciclin 2): (oogenesis stage S8, immunohistochemistry) PMID:15056617; (adult stage, immunohistochemistry) PMID:15056617; 2 more
- stau (staufen): (oogenesis stage S7, immunohistochemistry) PMID:12586061; (oogenesis stage S8, immunohistochemistry) PMID:12586061; 1 more
- Pur-alpha (Purine-rich binding protein-alpha): (oogenesis stage S9, immunohistochemistry) PMID:22614836; (adult stage, immunohistochemistry) PMID:22614836; 1 more
- da (daughterless): (oogenesis, immunohistochemistry) PMID:8149916
- dlp (dally-like): (adult stage, immunohistochemistry) PMID:23093424
- Fas3 (Fasciclin 3): (oogenesis stage S8, immunohistochemistry) PMID:18718532; (adult stage, protein expression) PMID:9053311; 11 more
- path (pathetic): (adult stage, in situ reporter) PMID:21425087
- l(2)gl (lethal (2) giant larvae): (oogenesis stage S7, immunohistochemistry) PMID:15056617; (adult stage, immunohistochemistry) PMID:15056617; 2 more
- Cad74A (Cadherin 74A): (oogenesis stage S8, RNA in situ) PMID:18817893; (oogenesis stage S10A, RNA in situ) PMID:18817893; 3 more
- Stam (Signal transducing adaptor molecule): (oogenesis stage S8, immunohistochemistry) PMID:17664083; (oogenesis stage S9, immunohistochemistry) PMID:17664083; 1 more
- bbg (big bang): (oogenesis, in situ reporter) PMID:23173089; (adult stage, immunohistochemistry) PMID:16423565; 1 more
- tsl (torso-like): (oogenesis stage S10, RNA in situ) PMID:23438815; (oogenesis stage S9, RNA in situ) PMID:23438815; 1 more
- CASK (CASK): (adult stage, northern) PMID:8617233; (oogenesis stage S10B, northern) PMID:8617233
- dlg1 (discs large 1): (oogenesis stage S7, immunohistochemistry) PMID:15056617; (oogenesis stage S9, immunohistochemistry) PMID:15056617; 2 more
- emc (extra macrochaetae): (oogenesis stage S11, immunohistochemistry) PMID:16026970; (oogenesis stage S10, immunohistochemistry) PMID:16026970
- Vha16-1 (Vacuolar H[+] ATPase 16kD subunit 1): (oogenesis, immunohistochemistry) PMID:27412523; (adult stage, immunohistochemistry) PMID:27412523
- tj (traffic jam): (oogenesis stage S9, immunohistochemistry) PMID:23720044; (oogenesis stage S8, immunohistochemistry) PMID:23720044; 2 more
- Sema1b (Semaphorin 1b): (oogenesis, in situ reporter) PMID:30385460
- Tm1 (Tropomyosin 1): (oogenesis, in situ reporter) PMID:27396338; (adult stage, in situ reporter) PMID:27396338
- shg (shotgun): (oogenesis stage S9, RNA in situ) PMID:18817893
- fng (fringe): (oogenesis stage S3, RNA in situ) PMID:11034906; (oogenesis stage S5, in situ reporter) PMID:11493544; 20 more
- Cad99C (Cadherin 99C): (oogenesis stage S11, RNA in situ) PMID:18817893; (oogenesis stage S7, RNA in situ) PMID:18817893; 23 more
- Lasp (lasp): (oogenesis, immunohistochemistry) PMID:19036801
- Rala (Ras-like protein A): (oogenesis stage S9, RNA in situ) PMID:18552769
- Stat92E (Signal-transducer and activator of transcription protein at 92E): (oogenesis stage S7, immunohistochemistry) PMID:12586061; (oogenesis stage S6, immunohistochemistry) PMID:12586061; 1 more
- Cals (Calsyntenin): (oogenesis stage S12A, RNA in situ) PMID:18817893; (oogenesis stage S12, RNA in situ) PMID:18817893; 4 more
- dome (domeless): (oogenesis stage S5, in situ reporter) PMID:12586061; (oogenesis stage S6, in situ reporter) PMID:12586061; 1 more

Structure: polar follicle cell
Follicle cell at the anterior or posterior pole of the egg chamber. Initially they are found in clusters of 3-8 per pole, then excess cells undergo apoptosis during stages 2-5, leaving 2 per cluster.
Identifier: FBbt:00004907
Synonyms: polar cell
Parent terms: is a follicle cell
